# Spg2, NA

Organism: Mus musculus
Source: singleCellBase
Tissue: NA

Markers, PMID 31729367 (6):
Ddit4, Egr4, Pramel13, Sall4, Utf1, Zbtb16

Markers, PMID 31729367 (6):
Ddit4, Egr4, Pramel13, Sall4, Utf1, Zbtb16

Papers: Sertoli cell-only phenotype and scRNA-seq define PRAMEF12 as a factor essential for spermatogenesis in Mouse
